# GDP metabolic process

Organism: Macaca mulatta
Source: Gene Ontology annotations
Aspect: biological process
Evidence codes: IEA electronic annotation

The chemical reactions and pathways involving GDP, guanosine 5'-diphosphate.

Genes annotated directly (3):
- MPP1 (MAGUK p55 scaffold protein 1): involved in, IEA
- GUK1 (guanylate kinase 1): involved in, IEA
- CASK (calcium/calmodulin dependent serine protein kinase): involved in, IEA

Further genes annotated to more specific terms (2):
- ENTPD4 (ectonucleoside triphosphate diphosphohydrolase 4)
- NUDT18 (nudix hydrolase 18)

Identifier: GO:0046710
Synonyms: GDP metabolism
Parent terms: is a purine ribonucleotide metabolic process; is a purine ribonucleoside diphosphate metabolic process
Child terms with annotated genes: GDP biosynthetic process (1); GDP catabolic process (2)
